positive regulation of CD4-positive, alpha-beta T cell proliferation (GO:2000563)
Mus musculus, miEAA, GO Annotations indirect mature

microRNAs (58):
mmu-miR-743b-3p mmu-miR-3969 mmu-miR-541-5p mmu-miR-466a-3p mmu-miR-466l-5p mmu-miR-466e-3p mmu-miR-20a-5p mmu-miR-466p-3p mmu-miR-297b-3p mmu-miR-467g mmu-miR-297b-5p mmu-miR-466i-5p mmu-miR-425-5p mmu-miR-1b-5p mmu-miR-466h-5p mmu-miR-511-3p mmu-miR-1187 mmu-miR-1198-5p mmu-miR-466n-5p mmu-miR-669m-3p mmu-miR-466c-3p mmu-miR-196a-5p mmu-miR-106b-5p mmu-miR-466j mmu-miR-301b-3p
mmu-miR-466p-5p mmu-miR-5098 mmu-miR-324-3p mmu-miR-466d-5p mmu-miR-466d-3p mmu-miR-297a-5p mmu-miR-466k mmu-miR-743a-3p mmu-miR-466o-3p mmu-miR-466e-5p mmu-miR-93-5p mmu-miR-20b-5p mmu-miR-26a-5p mmu-miR-466b-3p mmu-miR-142a-5p mmu-miR-883a-3p mmu-miR-883b-3p mmu-miR-669m-5p mmu-miR-340-5p mmu-miR-9-5p mmu-miR-3082-5p mmu-miR-466a-5p mmu-miR-466m-5p mmu-miR-17-5p mmu-miR-106a-5p
mmu-miR-5101 mmu-miR-331-5p mmu-miR-3473c mmu-miR-466n-3p mmu-miR-466m-3p mmu-miR-297c-5p mmu-miR-196b-5p mmu-miR-150-5p
